Nelfcd (negative elongation factor complex member C/D, Th1l)
Mus musculus, ChIP-Atlas target genes

Method: ChIP-seq peaks within 1 kb of the transcription start site, averaged over public experiments; at most 1,000 genes are listed

Genes ranked by mean peak score (92):
Polr2a, H3c14, H2ac19, H2ac18, H4f16, H3c6, Srsf7, H1f1, H3c15, Tob1, Fam53c, Csrnp2, H2bc18, H2bc4, H2ac6, H4c18, H2bc11, H2ac11, H2ax, Marcksl1, H3c3, H3c10, Rpl3, Hsp90aa1, Crebzf,
H3f3b, H3c2, H4c12, H1f2, Pabpc1, H2bc13, H2ac13, H2bc24, H2bc23, H2ac24, H2ac23, H3c7, H2bc9, Nabp1, H4c3, H2bc6, H1f5, Znfx1, Rps20, Txnip, Tfcp2l1, Fam117a, Fasn, Cirbp, H2bc15,
H2ac15, H4c1, H3c11, Tfrc, Zbtb37, Utp14b, Acsl3, Gtf2a1, H4c8, G3bp1, Ier5l, H3c8, H2bc22, H2ac22, Taf1d, Ier2, Bkgd, Snx5, Mgme1, H4c4, Cited2, Sirt1, H3c4, H4c6, H2az1,
Klf2, H3c13, Insig1, Hsp90ab1, Tex19.1, Rpl10a, H1f3, Calr, Srsf2, Mfsd11, H4c9, H2bc7, H2ac7, Gls, Esyt2, H2bc12, H2ac12
